Set: Lipids
Species: Homo sapiens
Database: Harmonizome dataset dbGAP Gene-Trait Associations
Set type: trait
Association: gene-trait associations curated from genetic association studies
Measurement: genetic association by data aggregation from genome-wide association and other genetic association studies

Genes (87):
LPL, BUD13, ZPR1, APOA5, ADGRL2, ZMIZ1, RASSF8, CCDC102B, LOC100287651, NTM, MDGA2, FAM117B, SYT1, WDR72, ITPK1, C5orf63, ZNF780B, FRMPD4, SGCZ, PDE10A, EDN3, PLCL2, TDRKH, F13A1, PLXNA4,
CD180, NTN1, CCSER2, RBFOX3, DCHS2, PHKA2, TTN, RAP1GDS1, BAZ2B, PTPRG, NARS2, CACNB2, MAGI1, CADM1, PPEF2, GLIS3, DOCK7, ANKS1B, TMOD1, FBLN5, FRMPD1, CLNK, PINX1, COL27A1, GARRE1,
KCNIP4, FHIT, TRDN, DPYD, PKHD1, EXTL2P1, PTK7, KCNK2, UNC45B, CCSER1, ATF6, SEZ6L, AVEN, NRXN1, KLF12, NCAM2, DIP2C, SOX5, RTN4, RGS7, PTPRD, PEBP4, CELSR1, CSMD1, SPNS2,
STOX1, CNTN4, WTIP, XRCC4, NOS1AP, PHTF2, JAKMIP1, EYA4, LPCAT4, SCGN, SOBP, SMYD2
